microRNA set: regulation of brood size (GO:0060378)
Species: Homo sapiens
Database: miEAA, GO Annotations indirect mature

microRNAs (1):
- hsa-miR-335-5p
